Organism: Homo sapiens
Source: UniBind robust binding sites (part 5 of 7)
Method: ChIP-seq peaks with a well-placed motif match, within 1000 bases of a transcription start site; from most of the collection's experiments

Genes with a site, most supported first, continued:
AC108134.2, OR1F1, ZNF263, ADCY9, VASN, CORO7-PAM16, CORO7, DNAAF8, ANKS3, ABAT, TVP23A, SNN, ENSG00000262420, ABCC1, RPS15A, ARL6IP1, ENSG00000260342, SYT17, GDE1, ABCA15P, PALB2, DCTN5, CACNG3, AQP8, LINC02195,
QPRT, SPN, SMG1P5, ZNF785, AC093249.2, PRR14, MIR762HG, MIR4519, SETD1A, AC135048.3, KAT8, AC135050.5, COX6A2, AC026471.5, AC026471.4, KRABD5, ENSG00000261259, LINC02128, MMP2, GNAO1, GNAO1-DT, AMFR, OGFOD1, NUDT21, MT3,
ADGRG3, GINS3, AC009118.2, NDRG4, CKLF, CKLF-CMTM1, DYNC1LI2, DYNC1LI2-DT, LRRC36, KCTD19, HSD11B2, AC009061.1, RIPOR1, AC027682.6, VPS4A, PDF, CYB5B, DDX19A, ST3GAL2, MTSS2, IST1, FA2H, TMEM170A, ENSG00000261717, CDYL2,
AC099524.1, MPHOSPH6, ENSG00000261029, AC092127.1, FOXF1, CDT1, LINC02138, SPIRE2, CENPBD1P, AFG3L1P, LOC101927839, P2RX5, P2RX5-TAX1BP3, ENSG00000263312, CYB5D2, MYBBP1A, ENSG00000230201, RNF167, SLC25A11, PFN1, MIR6864, MIR6865, ENSG00000262678, INCA1, DHX33,
ENSG00000262099, SMIM48, BACC1, BCL6B, SLC16A11, YBX2, AC113189.1, CHRNB1, EFNB3, ENSG00000279174, PFAS, AC005291.2, CENPV, RAI1, MIR6777, SHMT1, UBBP4, KSR1, NOS2, TMEM97, UNC119, BLTP2, RAB34, RPL23A, SNORD42B,
ABHD15, SSH2, AC023389.1, RHOT1, LNCMB1, RHBDL3, ENSG00000287506, AC026620.1, ASIC2, AC004147.1, ENSG00000267321, TAF15, AC015849.2, CCL3-AS1, ZNHIT3, LHX1-DT, SYNRG, AC243585.2, CDK12, NEUROD2, PPP1R1B, PNMT, KRT10, KRT23, AC019349.1,
KRT15, KRT9, KRT42P, STAT5B, AC099811.5, HSD17B1, PLEKHH3, ENSG00000267765, WNK4, BECN1, MIR6781, SOST, ENSG00000261514, TMEM101, LSM12, AC003102.1, ENSG00000288877, AC003043.1, GJC1, PLCD3, ACBD4, FMNL1, ENSG00000267121, CDC27, NPEPPS,
PNPO, ENSG00000234494, HOXB4, TTLL6, PHOSPHO1, FLJ40194, ENSG00000249406, MRPL27, EME1, LOC101927253, ANKRD40, SPAG9, PCTP, ENSG00000279281, CUEDC1, AC015813.4, MIR142HG, MIR4736, SMG8, MIR4729, VMP1, PTRH2, AC005828.5, LIMD2, ENSG00000279369,
PSMC5, FTSJ3, CD79B, ENSG00000285947, PRR29-AS1, WIPI1, PRO1804, CD300A, CDR2L, SLC25A19, GALK1, AC087289.5, EXOC7, ENSG00000228218, CYGB, ST6GALNAC2, AC005837.4, JMJD6, METTL23, AC111182.2, LINC01993, PGS1, LINC01978, GAA, ENSG00000290024,
AC110285.4, ENSG00000263585, RAC3, ENSG00000287737, SECTM1, CETN1, AP001178.1, NDC80, METTL4, EMILIN2, ENSG00000177337, DLGAP1-AS6, PTPRM, MTCL1, ANKRD12, NDUFV2-AS1, RALBP1, APCDD1, NAPG, GNAL, CABLES1, RIOK3, TAF4B, DSC2, ENSG00000265888,
AC017100.1, RNF138, ENSG00000265008, MAPK4, ME2, ELAC1, ENSG00000267699, CCDC68, NARS1, SEC11C, TNFRSF11A, PHLPP1, SOCS6, ENSG00000266256, LINC01029, NFATC1, AC114341.2, PARD6G-AS1, SHC2, CDC34, GZMM, ATP5F1D, RPS15P9, PWWP3A, ENSG00000279488,
MEX3D, ABHD17A, SCAMP4, PEAK3, SPPL2B, LSM7, LMNB2, AC092068.2, ZNF554, ZNF555, ENSG00000288906, GNA11, CELF5, LOC105372244, RAX2, ENSG00000267148, NMRK2, AC016586.1, MAP2K2, YJU2, ENSG00000280247, DPP9, RPL36, ACER1, AC008760.2,
MIR6791, PEX11G, FCER2, LRRC8E, TIMM44, AC010336.8, RAB11B, MIR4999, RAB11B-AS1, ACTL9, UBL5, S1PR2, ICAM1, ICAM4-AS1, QTRT1, ACP5, ZNF627, ZNF823, ZNF433, ZNF136, BEST2, MIR5684, SYCE2, YJU2B, MRI1,
PODNL1, PALM3, SMIM46, AC011509.3, MIR1470, AP1M1, AC020911.3, ENSG00000289333, ENSG00000268790, BABAM1, ENSG00000269307, ANKLE1, PLVAP, TMEM221, UPF1, CILP2, ZNF430, LOC124904682, PLEKHF1, ANKRD27, RGS9BP, ZNF792, HPN, FXYD5, ENSG00000289845,
AD000090.1, NPHS1, KIRREL2, SYNE4, ZFP82, ZNF383, SIPA1L3, WDR87, PPP1R14A, CATSPERG, RASGRP4, RYR1, MAP4K1, EIF3K, AC104534.1, ENSG00000268510, LRFN1, SAMD4B, AC011445.2, FBL, ZNF546, CYP2T1P, POU2F2, ENSG00000254887, MIR4323,
ZNF428, CADM4, IRGC, ZNF224, ZNF225-AS1, ZNF225, NECTIN2, APOE, APOC1P1, EXOC3L2, FOSB, PPM1N, EML2-AS1, NANOS2, LOC93429, HIF3A, KPTN, ENSG00000268061, EHD2, CRX, AC011466.1, BCAT2, AC026803.2, CD37, KASH5,
LOC101928295, PTH2, FCGRT, MIR6799, LOC105372435, MED25, IL4I1, ATF5, NUP62, MYBPC2, ENSG00000289950, ASPDH, SHANK1, KLK1, ETFB, ENSG00000269403, NKG7, HAS1, ZNF649, ZNF610, ZNF83, LOC122539214, ZNF28, ZNF468, ENSG00000291131,
ZNF765, PRKCG, AC245052.7, ENSG00000267265, RDH13, DNAAF3, LOC124904795, TMEM190, TMEM238, RPL28, SHISA7, SBK3, ZNF444, ZNF548, ENSG00000269533, ZNF211, SLC27A5, IAH1, LPIN1, ENSG00000234946, SF3B6, RAB10, DPYSL5, MAPRE3, TCF23,
KRTCAP3, LOC105374378, ENSG00000227938, MYADML, CDC42EP3, CYP1B1, CYP1B1-AS1, MTA3, PREPL, ENSG00000274547, LINC01833, ENSG00000276670, RHOQ, ATP6V1E2, ENSG00000239995, ENSG00000226819, AAK1, TGFA, AC007881.2, SFXN5, MTHFD2, SLC4A5, INO80B, INO80B-WBP1, LBX2,
LBX2-AS1, AC005041.3, LOXL3, HK2-DT, EIF2AK3-DT, ANKRD39, INPP4A, RPL31, AC016738.1, ENSG00000288948, ENSG00000235319, FHL2, NPHP1, MTLN, BUB1, LOC105373554, LOC124907871, ENSG00000234997, LOC124907878, STEAP3, EPB41L5, ENSG00000286481, AMMECR1L, LINC02572, ENSG00000286957,
CCDC74B, POTEE, ENSG00000285819, ENSG00000204434, ENSG00000226886, R3HDM1, LCT-AS1, ACVR2A, KIF5C, NMI, KCNJ3, AC061961.1, AC074099.1, AC019197.1, SLC38A11, SCN9A, B3GALT1, AC073050.1, ENSG00000213160, GORASP2, DLX1, PDK1, ENSG00000225205, MAP3K20, OLA1,
EVX2, HOXD1, HAGLR, MIR7704, AC019080.5, LOC105373780, ENSG00000224063, ENSG00000226553, AKAP19, MFSD6, COQ10B, ORC2, ENSG00000183308, CASP8, NDUFS1, EEF1B2, ZDBF2, IKZF2, AC079610.1, TNS1-AS1, VIL1, RNF25, STK36, WNT6, WNT10A,
LOC124906119, RETREG2, PTPRN, ENSG00000232789, DES, INHA, OBSL1, CT75, RNF228, SGPP2, RHBDD1, ENSG00000290086, SP100, ITM2C, GPR55, AC012507.3, NMUR1, MIR1471, NPPC, NEU2, ARL4C, AGAP1, SCLY, ESPNL, IFT54,
HDAC4, NDUFA10, MIR149, GPC1-AS1, CAPN10, CAPN10-DT, ENSG00000215023, AL034548.1, SCRT2, ENSG00000270299, SNPH, ZNF343, ITPA, ENSG00000289494, ENSG00000288577, AL031670.1, AL133396.2, RASSF2, TMEM230, MCM8-AS1, AL160411.1, RIN2, AL121761.1, AL121772.3, FRG1CP,
ENSG00000291100, LOC107985433, RNA5SP528, RNU6-384P, AL110115.2, MIR3193, SNTA1, NCOA6, MYH7B, GSS, AL356652.1, MMP24OS, PHF20, DLGAP4-AS1, MTCL2, RBL1, AL136172.1, MANBAL, MYBL2, TOX2, RBPJL, SYS1, SYS1-DBNDD2, LOC107987282, DNTTIP1,
WFDC3, EYA2, PELATON, TFAP2C, CTCFL, ANKRD60, GNAS-AS1, ENSG00000274491, ENSG00000275069, CTSZ, MIR3195, MRGBP, PTK6, C20orf204, PCMTD2, AP000474.1, JAM2, ADAMTS1, CLDN14-AS1, ENSG00000289221, UBASH3A, AGPAT3, ENSG00000289546, CFAP410, AP001062.2,
ENSG00000228709, COL18A1-AS2, PCBP3, MCM3AP, YBEY, ENSG00000283023, TUBA8, CLTCL1, ENSG00000287146, UFD1, CDC45, TXNRD2, COMT, DGCR8, ZNF74, CRKL, ENSG00000285314, LZTR1, AC002470.1, P2RX6, ENSG00000284130, HIC2, PPM1F, ENSG00000286129, GNAZ,
BCR, BCRP8, ENSG00000215478, LRP5L, CRYBB2P1, GRK3, MYO18B, TTC28, EMID1, ASCC2, LIF, LIF-AS2, DUSP18, AC005005.3, SELENOM, HMGXB4, FOXRED2, EIF3D, CSF2RBP1, TST, PDXP, H1-0, CSNK1E, DDX17, APOBEC3F,
MGAT3-AS1, SEPTIN3, NDUFA6, NDUFA6-DT, AL021878.2, LOC101927344, SERHL, RRP7A, CYB5R3, EFCAB6, EFCAB6-DT, UPK3A, PPARA, CELSR1, ENSG00000288754, Z82202.2, PANX2, TRABD, TUBGCP6, ENSG00000288871, PLXNB2, PPP6R2, ARSA, ENSG00000289244, ENSG00000251322,
SETMAR, ITPR1-DT, TTLL3, PPARG, MKRN2, RAF1, ENSG00000290072, WNT7A, XPC, LSM3, ENSG00000236380, ENSG00000223791, EOMES, CMC1, GPD1L, GLB1, TMPPE, STAC, LRRFIP2, ENSG00000290046, OXSR1, ENTPD3, RPL14, ULK4, AC006058.3,
TCAIM, AC104187.1, C3orf86P, ELP6, UQCRC1, IP6K2, ARIH2, ARIH2OS, USP19, RNF123, MST1, MON1A, ENSG00000207922, ENSG00000232352, HYAL3, NAA80, CACNA2D2, RBM15B, RAD54L2, ACY1, AC115282.2, CACNA2D3, PRICKLE2, PRICKLE2-DT, ADAMTS9-AS2,
UBA3, MITF, EIF4E3, GPR27, ENSG00000285708, RN7SL271P, ROBO2, CADM2, VGLL3, HTR1F, LOC105377198, C3orf38, CRYBG3, ENSG00000282527, FILIP1L, ADGRG7, BBX, MORC1, SLC35A5, ATG3, BOC, ADPRH, ENSG00000272967, FSTL1, HEG1,
SLC41A3, SLC41A3-AS1, LINC01471, MCM2, DNAJB8, ENSG00000244300, EFCC1, UBA5, ACAD11, ENSG00000286396, MRAS, COPB2, COPB2-DT, NMNAT3, ATP1B3, AC018450.1, ENSG00000244265, MED12L, MLF1, MLF1-DT, ABCF3, DGKG, ENSG00000197099, SNORD2, MCF2L2P1,
ENSG00000289971, BCL6-AS1, IL1RAP, ENSG00000232874, LINC02048, XXYLT1, ENSG00000224614, ENSG00000232065, BDH1, PIGG, PCGF3-AS1, TMEM175, GAK, FAM53A, TACC3, POLN, HAUS3, ENSG00000290263, CFAP99, TNIP2, DOK7, LYAR, ZBTB49, AC105415.1, STK32B,
EVC, JAKMIP1, C4orf50, MRFAP1L2, LINC02482, GRPEL1, CPZ, MED28, MED28-DT, PI4K2B, LINC02506, PDS5A, BEND4, ENSG00000285454, ATP10D, ENSG00000286294, USP46, USP46-DT, SCFD2, CLOCK, ENSG00000272969, IGFBP7, AC111197.1, UBA6, UBA6-DT,
ENSG00000250339, PARM1, MRPL1, THAP9, THAP9-AS1, PLAC8, COQ2, HELQ, MRPS18C, WDFY3, WDFY3-AS2, ABCG2, HERC5, NAP1L5, PDLIM5, LRRC37A15P, KRT8P46, ENSG00000248740, CASP6, MIR302C, MIR302D, MIR367, MIR302A, MIR302CHG, MIR302B,
ANK2, PRSS12, ARLN, AC093752.2, TRPC3, TRPC3-AS1, SPRY1, NDUFC1, NAA15, LINC02432, IL15, HHIP, HHIP-AS1, ANAPC10, ABCE1, ENSG00000285713, SH3D19, FBXW7, MIR4453HG, MIR4453, TMEM154, ARFIP1, TIGD4, TMA16, LINC02268,
NEIL3, ENSG00000177822, AC108142.1, ENSG00000286256, LINC01093, CFAP97, PDLIM3, TRIML2, FAUP3, AHRR, TPPP, ENSG00000289088, BRD9, TRIP13, SLC6A3, ENSG00000271119, ENSG00000291055, LOC124901165, AC126768.3, MTRR, FASTKD3, CCT5, ATPSCKMT, CMBL, ANKRD33B,
LINC01194, LOC105374655, ENSG00000288967, ENSG00000272057, AC099517.1, ADAMTS12, LOC124900957, ANXA2R, MRPS30, MRPS30-DT, FST, ENSG00000279638, CCNO-DT, ANKRD55, AC008937.1, LNCBRM, ERCC8, NDUFAF2, RNF180, NLN, SGTB, CCNB1, AC010273.2, CDK7, ENSG00000251604,
BTF3, ENSG00000272525, NSA2, GFM2, POLK, ENSG00000248127, FAM151B, FAM151B-DT, COX7C, AC123595.1, AC123595.2, POU5F2, AC108102.1, MCTP1, RGMB, NUDT12, ENSG00000272523, ENSG00000289260, SLC25A46, TICAM2, ENSG00000249249, SNX2, SNX24, ZNF608, ENSG00000242814,
LINC02240, PHAX, FBN2, ENSG00000197536, ENSG00000283782, SOWAHA, C5orf24, PITX1, AC008406.3, VTRNA2-1, Vault-3, FAM13B, ENSG00000246323, AC008667.3, AC008667.4, ENSG00000250692, ANKHD1, ANKHD1-EIF4EBP3, VTRNA1-3, PCDHAC1, LARS1, IRGM, G3BP1, LOC100652758, EBF1,
LINC02202, UBLCP1, ENSG00000288764, DOCK2, FGF18, ENSG00000289170, RPL26L1, RPL26L1-AS1, ENSG00000253428, CDHR2, SNCB, EIF4E1B, B4GALT7, AC106795.5, RNF130, RASGEF1C, ENSG00000250222, AC008443.3, ENSG00000230438, PRP4K, AL138831.1, CDYL-AS1, PPP1R3G, NRN1, AL158817.1,
SSR1, DSP, DSP-AS1, BMP6, PAK1IP1, C6orf52, CD83, ENSG00000234261, DEK, LINC02980, H4C2, H2BC6, ENSG00000283064, H3C4, H2AC7, H2BC7, ENSG00000282988, LOC101928743, HCG11, ZNF184, AL021918.5, NKAPL, ZSCAN12, HLA-E, MRPS18B,
C6orf136, MIR4640, PSORS1C1, ENSG00000228432, HLA-B, AL671883.3, SNORD84, NFKBIL1, ATP6V1G2, ATP6V1G2-DDX39B, EHMT2, AL662884.1, VPS52, RPS18, DAXX, BAK1, LINC01016, PACSIN1, ATP6V1FP1, TCP11, CLPSL2, MAPK14, ENSG00000287891, GLO1, MOCS1,
TUBBP9, LINC01276, TOMM6, TRERF1, SLC29A1, AARS2, CDC5L, CYP39A1, SLC25A27, SMAP1, RIMS1, DDX43, OOEP, IRAK1BP1, HMGN3, SNX14, PKMP3, CASP8AP2, SNX3, ENSG00000286562, AMD1, SLC60A2, RFPL4B, RNF217, SAMD3,
TMEM200A, LINC01010, MTFR2, HECA, LTV1, STXBP5-AS1, AL450344.3, RGS17, LOC115308161, AL627422.2, SOD2, IGF2R, LPAL2, SFT2D1, LOC100289495, PHF10, AL354892.1, GPER1, MAD1L1, FOXK1, ENSG00000287541, RADIL, FBXL18, AC006483.2, ENSG00000235944,
ENSG00000291099, SNX13, ENSG00000279048, RNU7-143P, CCDC126, SPMIP4, HOXA11, HOXA11-AS, ENSG00000273961, HOXA13, ENSG00000243766, ENSG00000276609, SCRN1, ENSG00000227014, ENSG00000196295, GARS1, MINDY4, ENSG00000237004, ELMO1, TRGV3, GLI3, PSMA2, MRPL32, ENSG00000256646, DDX56,
ADCY1, IGFBP1, SEC61G, SEC61G-DT, ZNF713, ENSG00000249773, ZNF736, LOC100996437, TMEM248, NSUN5, METTL27, GTF2IRD2, SRRM3, CACNA2D1, AC004023.1, ABCB1, ZNF804B, CFAP69, ENSG00000289836, CDK6, GNG11, AC003092.1, PDK4, SDHAF3, BUD31,
TMEM225B, GAL3ST4, ENSG00000289760, SLC12A9, SLC12A9-AS1, MYL10, ENSG00000278586, MIR4285, RINT1, TMEM168, SMIM30, ENSG00000289630, LSM8, GCC1, RBM28, RNU7-27P, TMEM209, SSMEM1, ENSG00000277269, CHCHD3, EXOC4, STRA8, ZC3HAV1, AC083880.1, NDUFB2,
NDUFB2-AS1, TRBJ2-7, ENSG00000290099, FAM131B, MIR6892, NOS3, CDK5, TMUB1, CCT8L1P, ENSG00000225416, AC099552.5, INSIG1, INSIG1-DT, CNPY1, RNF32-AS1, ENSG00000233038, DYNC2I1, AC004863.1, ZNF596, ENSG00000223508, AC004908.2, AC019257.2, PRSS51, TDH-AS1, AC025062.3,
SH2D4A, FGF17, FHIP2B, PHYHIP, SLC39A14, R3HCC1, CDCA2, BNIP3L, SDAD1P1, DPYSL2, ENSG00000285601, UBXN8, POFUT3, AC084024.3, PLEKHA2, ADAM3A, ENSG00000254067, ANK1, ENSG00000289514, IKBKB, IKBKB-DT, SLC20A2, ENSG00000286878, AC022034.4, CA8,
CHD7, AC022182.1, CLVS1, PDE7A, ENSG00000272192, LOC124901966, SNX16, LINC02235, CPNE3, RIPK2, RNA5SP273, VIRMA, VIRMA-DT, ENSG00000261437, ESRP1, ENSG00000253633, ENSG00000250684, ENSG00000289653, LOC101927413, C8orf76, FBXO32, PVT1, MIR1204, ASAP1, KCNQ3,
PHF20L1, MIR30B, ENSG00000271959, MROH5, LOC124902031, AC108002.1, ENSG00000253196, TOP1MT, MAFA-AS1, MAFA, AC067930.1, SCRIB, NRBP2, PARP10, OPLAH, HSF1, BOP1, CATSPERQ, ENSG00000271698, DOCK8, LINC01231, SLC1A1, LINC02851, AL137017.1, TTC39B,
LINC03041, SH3GL2, SAXO1, RRAGA, MTAP, ENSG00000264545, CDKN2B-AS1, AL449423.1, UBE2R2-AS1, UBAP2, RN7SKP114, ENSG00000288949, SIGMAR1, GALT, ENSG00000258728, PHF24, FANCG, EXOSC3, ENSG00000255872, SHB, LOC124906869, PABIR1, ENTREP1, APBA1, AL162412.1,
NMRK1, OSTF1, PSAT1, RASEF, AL499602.1, FRMD3, ENSG00000289123, BEND3P2, FBP1, CTSV, TRIM14, GABBR2, TMEFF1, FSD1L, ENSG00000289987, LRRC37A5P, RNF183, TNC, NDUFA8, MORN5, LHX2, SLC2A8, NIBAN2, MIR199B, URM1,
ODF2, SPOUT1, DOLPP1, AL592211.2, ENSG00000226355, AL136141.1, PRDM12, NUP214, POMT1, TTF1, MIR548AW, SURF4, STKLD1, BRD3, WDR5, ENSG00000273249, LOC101928384, COL5A1, LOC101928525, PAEP, MIR126, AJM1, EDF1, TRAF2, MIR4479,
ENSG00000279073, DPP7, TPRN, TMEM203, NDOR1, ENSG00000278130, PPP2R3B, AL732314.6, TMSB4X, ZRSR2, ENSG00000289237, SH3KBP1, TAB3, DMD, LINC03099, KDM6A, SLC9A7, RGN, UBA1, MIR4769, ZNF182, SPACA5, WAS, GRIPAP1, GSPT2,
IQSEC2, TSR2, GNL3L, VCF2, RRAGB, KLF8, YIPF6, ENSG00000289038, MED12, GCNA, RLIM, ENSG00000232332, GPR174, SH3BGRL, HMGN5, RPL36A, RPL36A-HNRNPH2, ARMCX3, MORC4, AMMECR1, KLHL13, PGRMC1, RHOXF1P2, C1GALT1C1, CHCHD2P1,
SMARCA1, ENOX2, SMIM10L2B, CT55, FHL1, MCF2, HAPSTR2, PRRG3, GABRE, TREX2, HAUS7, SLC6A8, IDH3G, SSR4, ARHGAP4, AC245140.2, DPH3P2, ENSG00000268903, LINC01409, ENSG00000291215, FAM41C, ENSG00000283040, AL645608.2, AL645608.7, AL645608.1,
LOC100288175, TAS1R3, LINC01770, SSU72, SSU72-AS1, CFAP74, AL590822.1, TNFRSF14, ENSG00000238164, TTC34, MEGF6, ENSG00000227589, SMIM1, RNF207, ENSG00000226944, TAS1R1, UBE4B, PEX14, SRM, MTOR, RNU5E-4P, TNFRSF1B, MIR7846, DNAJC16, TMEM82,
SPEN, SPEN-AS1, FBXO42, PADI2, PADI4, AKR7L, PLA2G2C, UBXN10, SH2D5, AL663074.1, USP48, WNT4, C1QC, ENSG00000289014, ASAP3, CNR2, RCAN3AS, RPL26P8, AL445648.1, ENSG00000284657, AL512408.1, ENSG00000290006, PIGV, SFN, LOC105376892,
EYA3, PTAFR, ATP5IF1, ENSG00000290123, MED18, PHACTR4, SNHG12, OPRD1, MECR, LINC01778, SDC3, TINAGL1, ADGRB2, RBBP4, TSLIG1, ENSG00000233246, TMEM35B, ENSG00000284773, COL8A2, SNIP1, AL354702.2, ZNF684, AC119677.1, CCDC30, ERMAP,
CCDC24, RNF220, RPS8, PLK3, ENSG00000226499, HECTD3, ENSG00000281825, LRRC41, UQCRH, KNCN, STIL, DMRTA2, LINC01562, TTC39A-AS1, YIPF1, AL357673.2, CIMAP2, PRKAA2, ENSG00000236341, LINC01748, CACHD1, DNAJC6, ENSG00000290094, IL23R, HNRNPCP9,
WLS, ST6GALNAC3, ADGRL2, CCN1, SH3GLB1, CLCA4-AS1, ZNF326, ENSG00000228175, ARHGAP29-AS1, PLPPR4, DBT, ENSG00000230287, SLC25A24, AL359258.2, ENSG00000280186, PRPF38B, ENSG00000290126, CLCC1, TAF13, TMEM167B, TMEM167B-DT, AMIGO1, AL355310.1, AL160006.1, CEPT1,
DRAM2, WDR77, ATP5PB, INKA2-AS1, KCND3, RHOC, MAGI3, HIPK1, HIPK1-AS1, NRAS, VANGL1, RNVU1-31, NUDT17, RNVU1-6, ENSG00000233396, AC239799.2, NBPF12, RNVU1-8, RNVU1-7, ENSG00000274265, ENSG00000289614, RPRD2, FALEC, ENSG00000289457, CTXND2,
CERS2, ANXA9, AL592424.1, PI4KB, AL391069.3, AL589765.4, S100A3, NPR1, AL513523.4, ENSG00000278694, AQP10, CHRNB2, LOC107985206, TRIM46, TSACC, CCT3, MIR9-1, NAXE, BCAN-AS2, NTRK1, LRRC71, CD1D, ENSG00000227295, SNHG28, LOC124904434,
KCNJ10, VANGL2, F11R, NECTIN4, NR1I3, SDHC, HSD17B7, ENSG00000224358, ENSG00000203307, RCSD1, AL031733.2, GORAB, GORAB-AS1, DNM3, KLHL20, IER5, ENSG00000289589, CACNA1E, ENSG00000228918, RNASEL, ENSG00000289099, AL136987.1, RGS2, ENSG00000229989, NR5A2,
LINC00862, KIF14, KIF21B, AL358473.1, TMEM9, PHLDA3, KLHL12, CYB5R1, MYOG, REN, ENSG00000226330, PIK3C2B, CDK18, SLC60A1, SLC45A3, ENSG00000285417, CD55, CR2, SYT14, TRAF5, NEK2-DT, ATF3, AC011700.1, SMYD2, PTPN14,
CENPF, BPNT1, RAB3GAP2, MARK1, C1orf115, MTARC1, ENSG00000286231, ENSG00000238042, AL591895.1, ENSG00000227711, WNT3A, ARF1, GJC2, H2BC27P, RNA5S12, MAP10, ENSG00000289057, ENSG00000289377, ENSG00000286263, ENSG00000258082, GNG4, RYR2, CHRM3, FMN2, GREM2,
OPN3, CHML, AL133390.1, LINC01347, LINC02774, CATSPERE, AL451007.2, C1orf202, TFB2M, CNST, ZNF670-ZNF695, ZNF670, AL390860.1, LOC102724446, ZMYND11, DIP2C-AS1, GTPBP4, AL359878.1, UCN3, NET1, PRKCQ, ITIH2, ECHDC3, DHTKD1, RNU6ATAC39P,
MCM10, BAMBI, ENSG00000226386, MIR4683, FZD8, ENSG00000290535, SEPTIN7P9, BMS1, RASGEF1A, ENSG00000230555, DEPP1, CUBNP2, ENSG00000289636, LINC00842, ENSG00000229927, ENSG00000290913, GDF10, ENSG00000226964, AC245041.2, WDFY4, C10orf71, ENSG00000236208, TIMM23B-AGAP6, TIMM23B, PARG,
ENSG00000226200, BICC1, ARID5B, REEP3, LINC02671, CTNNA3, MYPN, TET1, CCAR1, DDX21, TSPAN15, NEUROG3, LOC101929021, TYSND1, ADAMTS14, PSAP, ENSG00000289592, NUDT13, SEC24C, LOC124902453, ENSG00000272692, NUTM2B-AS1, LOC642361, TMEM254, ENSG00000230091,
ENSG00000226659, ENSG00000278333, GRID1, WAPL, WAPL-DT, BMPR1A, AC067750.1, NUTM2A-AS1, ENSG00000105988, NOC3L, ENTPD1-AS1, GOLGA7B, GOLGA7B-DT, SEMA4G, ELOVL3, BORCS7, ENSG00000270316, AL358790.1, ITPRIP, ADRB1, RAB11FIP2, CASC2, DENND10, PRDX3, ENSG00000228485,
MIR3941, HMX2, OAT, ABRAXAS2, FANK1, DPYSL4, ENSG00000254536, AC069287.3, ENSG00000255533, HRAS, LINC02688, ENSG00000287935, AC091196.1, PRADX, SYT8, TNNI2, MIR7847, SLC67A1-AS, CARS1, AC108448.3, OR55B1P, AC104389.2, TRIM6, TRIM6-TRIM34, RRP8,
ILK, AC091564.2, MRPL17, AKIP1, NRIP3, SWAP70, ZBED5, ZBED5-AS1, TEAD1, ENSG00000256206, PIK3C2A, SAAL1, ENSG00000255254, HPS5, GTF2H1, ENSG00000254966, GAS2, ANO3, ENSG00000254819, KCNA4, MPPED2, AL035078.3, WT1, AC068205.1, C11orf96,
LINC02704, LOC105376650, ENSG00000254427, LINC02716, CREB3L1, ACP2, MTCH2, NUP160, PTPRJ, ENSG00000254518, SEPTIN7P11, GLYATL1, DTX4, STX3, CCDC86, AP000777.2, PRPF19, ENSG00000257052, TKFC, DDB1, LRRC10B, MIR4488, SYT7, MYRF, MIR1908,
BEST1, AP003064.2, TUT1, ENSG00000255508, PLAAT3, COX8A, ENSG00000256100, MAP4K2, ENSG00000270775, FRMD8, ENSG00000277599, ENSG00000275948, FAUP4, MASCRNA, KAT5, OVOL1, CCDC85B, AP001107.2, TMEM151A, CD248, B4GAT1-DT, NPAS4, ENSG00000250105, POLD4, AP003419.2,
PTPRCAP, CABP4, NDUFS8, GLTC1, ENSG00000289908, LRP5, ENSG00000250508, SMIM38, ENSG00000255606, CCND1, AP007216.1, SHANK2, AP003498.1, ENSG00000256633, PDE2A, STARD10, P2RY6, UCP2, AP003717.4, KCNE3, OR2AT4, ENSG00000284722, ENSG00000255326, DGAT2, DGAT2-DT,
THRSP, DDIAS, AP003718.1, CEP295, PANX1, MAML2, ALKBH8, NPAT, ATM, CFAP68, FDXACB1, ENSG00000258529, MIR4301, ZW10, ZPR1, APOA1, SIK3, AP000936.1, CD3D, PHLDB1, HMBS, ENSG00000289553, NECTIN1-AS1, POU2F3, ENSG00000271022,
CRTAM, SLC37A2, PKNOX2, PKNOX2-DT, FLI1, ARHGAP32, ADAMTS15, SNX19, KDM5A, CACNA2D4, ITFG2, ENSG00000258325, TSPAN9, THCAT155, ENSG00000288729, CCND2, ENSG00000285901, ENSG00000256417, RN7SL391P, GPR162, USP5, PTPN6, SLC2A14, YBX3, ENSG00000256237,
GPR19, KCNJ8, BCAT1, ENSG00000255921, PTHLH, LINC02963, KIF21A, SLC2A13, TWF1, AC009248.2, ENSG00000257906, VDR, COL2A1, SENP1, PFKM, ASB8, DDX23, DHH-AS1, TROAP, TROAP-AS1, AQP6, RACGAP1, ASIC1, COX14, AC074032.1,
TAMALIN, KRT7-AS, AC121757.1, SLC61A1, MYG1, MYG1-AS1, AAAS, HOXC13-AS, ENSG00000277994, HOXC8, LINC03234, LOC100240735, AC023794.6, ITGA5, ENSG00000257477, AC025162.2, DGKA, CDK2, PMEL, AC025162.1, RAB5B, ERBB3, ESYT1, NABP2, AC026120.3,
NXPH4, INHBE, MARS1, MIR616, AGAP2-AS1, MARCHF9, KICS2, ENSG00000243024, C12orf56, XPOT, AC025262.4, RAP1B, ENSG00000289173, LGR5, TBC1D15, LINC02882, ENSG00000257364, SLC6A15, KITLG, LOC105369885, ENSG00000257512, AC073655.1, GNPTAB, C12orf42, NOPCHAP1,
NUAK1, AC079174.1, PRDM4, ENSG00000257221, SELPLG, ALKBH2, TCHP, ANKRD13A, ENSG00000280426, ANAPC7, PPTC7, TCTN1, TRAFD1, ENSG00000257359, TESC, ENSG00000258285, FBXO21, SRRM4, PRKAB1, PRKAB1-AS1, ENSG00000255575, PXN-AS1, MSI1, OASL, ANAPC5,
RNF34, RNU6-1004P, LRRC43, ENSG00000280138, ENSG00000247373, BRI3BP, RNA5SP378, AC138466.3, ENSG00000280311, CHFR, ENSG00000236617, ENSG00000284679, TPTE2-AS1, GJB2, IL17D, AL161772.1, XPO4, SAP18, LOC124900339, FGF9, ENSG00000289860, LINC00327, CDK8, LINC00572, RFXAP,
ENSG00000236711, COG6, ENSG00000233259, ENSG00000225727, RN7SKP4, ENSG00000277358, ZC3H13, CPB2-AS1, RUBCNL, ENSG00000287599, CAB39L, SETDB2, ENSG00000186047, GUCY1B2, RPS4XP16, CKAP2, CKAP2-DT, DACH1, AL353660.1, ENSG00000226683, SLITRK5, GPR180, ENSG00000287635, GPR183, ENSG00000285448,
AL355338.1, ENSG00000270632, TNFSF13B, COL4A2, COL4A1, MCF2L, TMEM255B, ENSG00000233695, GAS6, GAS6-DT, METTL17, TMEM253, METTL3, TRAJ22, TRAJ21, REM2, HAUS4, MIR4707, HOMEZ, PPP1R3E, THTPA, DHRS2, LINC02282, G2E3-AS1, G2E3,
EGLN3, ENSG00000279423, SRP54, ENSG00000258704, PRORP, ENSG00000258790, NKX2-1, ENSG00000257520, MIPOL1, GEMIN2, ENSG00000251363, RN7SL1, LRR1, RPL36AL, MGAT2, CDKL1, AL359397.1, TRIM9, AP5M1, EXOC5, TOMM20L, ENSG00000258658, LINC01500, LINC03033, LINC01303,
KCNH5, SGPP1, MTHFD1, ENSG00000234911, FUT8, ENSG00000276116, ATP6V1D, EIF2S1, PLEKHH1, ENSG00000289626, ENSG00000289180, DCAF4, ENSG00000258376, ACOT2, ENSG00000258524, ENSG00000222604, DLST, MLH3, ACYP1, VASH1, LINC01629, LINC02288, EML5, PSMC1, LINC02321,
PRIMA1, PPP4R4, HHIPL1, RNU1-47P, DEGS2, MOK, LBHD2, LINC02691, AL583722.2, BTBD6, TEX22, CRIP1, IGHV4-30-2, IGHV4-55, NSMCE3, LCIIAR, CHRNA7, FMN1, LOC105370759, SLC12A6, AC078909.1, ENSG00000288808, ENSG00000259409, PLCB2, VPS39,
ENSG00000261002, TMEM62, CTDSPL2, ENSG00000259595, SORD, BLOC1S6, ENSG00000260170, AC090527.3, SCG3, TMOD3, RSL24D1, RAB27A, AC018926.2, PIGB, PIGBOS1, LINC00926, AC018904.2, LOC100287243, RPS27L, DAPK2, DPP8, SLC24A1, INTS14, MAP2K5, MAP2K5-DT,
KIF23, KIF23-AS1, ENSG00000245750, ENSG00000259215, ENSG00000289525, ARIH1, ENSG00000261423, LOXL1, AC090826.2, LOC124900366, ENSG00000260103, AC012435.3, SCAMP2, PRMT2IP, ANP32BP1, TMEM266, HMG20A, ANKRD34C, MTHFS, AC015871.7, AC015871.4, STARD5, HOMER2, RAMAC, AKAP13,
ENSG00000259699, POLGARF, WDR93, PEX11A, ANPEP, IDH2, ENSG00000259685, BLM, CRTC3-AS1, RN7SL363P, SLCO3A1, ENSG00000258754, AC022819.1, AC140725.1, MIR1302-10, WASH3P, RHBDF1, NPRL3, HBAP1, HBA2, ENSG00000290038, NME4, NHLRC4, WDR90, HAGHL,
CCDC78, ENSG00000259910, CCDC154, MRPS34, EME2, SNORA10, SNORA64, PKD1-AS1, ENSG00000289222, FLYWCH1, AC004233.1, ZSCAN10, ZNF205, AC025283.2, TFAP4, ALG1, AC027277.2, ZC3H7A, AC010654.1, SHISA9, BFAR, PKD1P3, AC138932.2, MIR3180-1, XYLT1,
TMC7, LOC124903658, TMC5-AS1, CCP110, LOC107984888, SMG1P3, SMG1P1, RRN3P3, ENSG00000291060, GGA2, ARHGAP17, ENSG00000260714, LINC02175, KDM8, IL21R, KATNIP, GTF3C1, GSG1L, ATP2A1, ATP2A1-AS1, CD19, ENSG00000289080, SLC7A5P1, ENSG00000288632, MVP,
SEZ6L2, YPEL3, YPEL3-DT, ZNF688, AC002310.2, RNF40, CFAP119, ORAI3, ENSG00000261487, ZNF843, TGFB1I1, ENSG00000280132, ENSG00000261727, ENSG00000291264, HDIP1, GPT2, NETO2, CBLN1, SYNAGE, ADCY7, BRD7, AC007493.2, NKD1, NOD2, RPGRIP1L,
FTO, AC106738.1, SLC6A2, MT1X, ENSG00000259827, USB1, ZNF319, CMTM4, FHOD1, PSMB10, ESRP2, RNA5SP429, TERF2, AARS1, ZNF19, CHST4, ZFHX3, ADAT1, C16orf46, ENSG00000245059, RNU6-1191P, ENSG00000289733, ENSG00000261235, ENSG00000261471, LINC02139,
COX4I1, EMC8, ZCCHC14, ZCCHC14-DT, MIR6775, CA5A, ENSG00000260443, AC138512.1, ZFPM1-AS1, IL17C, ANKRD11-AS2, LOC128462377, RNU6-430P, GLOD4, MRM3, LOC101927727, SERPINF1, RAP1GAP2, ATP2A3, ZZEF1, KIF1C, AIPL1, PITPNM3, MED31, C17orf100,
RNASEK-C17orf49, ASGR2, GPS2, KCNAB3, ALOXE3, HES7, TMEM107, ENSG00000266824, KRABD2, AC135178.4, MFSD6L, ENSG00000289964, ADORA2B, TTC19, ZSWIM7, NCOR1, ENSG00000225442, NT5M, SREBF1, ENSG00000262074, AC007952.4, SNORD3D, B9D1, AC124066.1, MTCO1P39,
SPECC1-DT, ENSG00000233098, CCDC144NL, AC068418.1, TNFAIP1, IFT20, SLC46A1, AC015917.2, ALDOC, SPAG5, ENSG00000227543, NUFIP2, NSRP1, AC104984.2, hsa-mir-423, MIR423, MIR3184, AC005562.1, ENSG00000248121, ENSG00000290395, AC127024.3, CRLF3, ENSG00000264148, ENSG00000266865, LOC107984974,
MIR193A, SUZ12, C17orf75, CDK5R1, TMEM98, RAD51D, ENSG00000266981, CCL3, ENSG00000275613, FBXO47, ZPBP2, ENSG00000279775, ENSG00000278954, HAP1, STAT3, NAGLU, ENSG00000266929, LOC124904142, DUSP3, ATXN7L3-AS1, C1QL1, MIR6784, SPATA32, ENSG00000291175, ENSG00000261575,
ENSG00000291018, TBX21, CDK5RAP3, HOXB6, AC015795.1, ITGA3, PICART1, SGCA, TMEM92, LRRC59, ENSG00000263096, TRIM25, AC015912.3, ENSG00000279069, MIR142, LOC124904154, BCAS3, TBX2, ENSG00000267280, AC005746.2, AC127029.2, MILR1, POLG2, CACNG4, LINC02003,
RAB37, FADS6, MRPL58, JPT1, ITGB4, UBALD2, LOC105274304, SNHG20, SCARNA16, MIR6516, IL40, BIRC5, RBFOX3, AC100791.3, ENSG00000280351, FSCN2, GCGR, PPP1R27, NOTUM, CENPX, LRRC45, USP14, TYMS, ENSG00000176912, ENSG00000262001,
TMEM200C, LOC121725015, AP001021.3, AC006238.1, AP005209.2, ENSG00000264714, CHMP1B, PSMG2, LDLRAD4, LINC01915, ZNF521, CHST9, ZNF397, INO80C, ENSG00000267140, ENSG00000289891, GALNT1, FHOD3, SETBP1-DT, SIGLEC15, ST8SIA5, ST8SIA5-DT, HDHD2, CTIF, SMAD7,
RPL17-C18orf32, RPL17, SNORD58B, CFAP53, SKA1, C18orf54, STARD6, AC009271.1, ONECUT2, FECH, AC100847.1, RNF152, ENSG00000264444, CD226, ZNF516, ZNF516-DT, HSBP1L1, ENSG00000282339, ENSG00000282508, PLPP2, ENSG00000267036, PALM, MIR3187, PLPPR3, NDUFS7,
ENSG00000248015, ENSG00000267317, REXO1, ADAT3, ENSG00000275468, AC005944.1, TEKTIP1, ANKRD24, MPND, SH3GL1, DPP9-AS1, LOC105372253, HSD11B1L, MICOS13, SH2D3A, ENSG00000267952, ZNF358, ENSG00000268614, TGFBR3L, ENSG00000268149, MARCHF2, ZNF317, LOC124900430, RPL10P15, P2RY11,
CDC37, MIR1181, SPC24, ZNF833P, ZNF441, ZNF44, ZNF709, ENSG00000269755, TNPO2, HOOK2, LOC124904642, ASF1B, AC008569.1, SLC1A6, PGLYRP2, ENSG00000288618, ENSG00000269243, C19orf44, CALR3, ANO8, FKBP8, KXD1, KLHL26, ZNF730, AC074135.1

Transcription factor: EGR1 (early growth response 1)
